Organism: Danio rerio
Source: Alliance of Genome Resources disease annotations
Evidence codes: IEA electronic annotation

Associated genes (3):
- myh9b (myosin, heavy chain 9b, non-muscle): implicated via orthology, IEA based on MYH9 (Hsa)
- col4a3 (collagen, type IV, alpha 3): implicated via orthology, IEA based on COL4A3 (Hsa)
- myh9a (myosin, heavy chain 9a, non-muscle): implicated via orthology, IEA based on MYH9 (Hsa)

Disease: Alport syndrome 3A
An Alport syndrome that has material basis in heterozygous mutation in the COL4A3 gene.
Identifier: DOID:0110032
Synonyms: ALPORT SYNDROME, AUTOSOMAL-DOMINANT; ATS3A; AUTOSOMAL DOMINANT ALPORT SYNDROME; autosomal dominant Alport syndrome 3A; renal failure, and sensorineural hearing loss
Parent terms: is a autosomal dominant disease; is a Alport syndrome
